Organism: Rattus norvegicus
Source: Rat Genome Database disease ontology annotations
Evidence codes: ISO sequence orthology

Genes annotated directly (2):
- Kiss1r (KISS1 receptor): ISO PMID:11994395
- Vegfc (vascular endothelial growth factor C): disease progression, ISO PMID:12203051

Further genes annotated to more specific terms (12):
Myc, Lrrc56, Prcc, Mir210, Hras, Met, Braf, Fh, Xiap, Vhl, Birc3, Birc5

Disease: papillary carcinoma
A carcinoma that is derives from epithelial cells with finger like projections.
Identifier: DOID:3113
Synonyms: papillary carcinomas
Parent terms: is a carcinoma; is a squamous cell neoplasm
Child terms with annotated genes: papillary renal cell carcinoma (12)
